Organism: Mus musculus
Source: Alliance of Genome Resources curated wild-type expression
Aspect: anatomical structure

Genes expressed here (6):
- Tgfb1 (transforming growth factor, beta 1): (TS12, RNA in situ) PMID:7687212
- Cd34 (CD34 antigen): (TS12, RNA in situ) PMID:9310481
- Ets1 (Ets proto-oncogene 1, transcription factor): (TS12, RNA in situ) PMID:19942620
- Ep300 (E1A binding protein p300): (TS12, immunohistochemistry) PMID:19272189
- Limk1 (LIM domain kinase 1): (TS12, RNA in situ) PMID:8541208
- Crebbp (CREB binding protein): (TS12, immunohistochemistry) PMID:19272189

Structure: primitive heart tube endocardial tube
Identifier: EMAPA:16210
Parent terms: is a endocardial tube; part of primitive heart tube
